Organism: Mus musculus
Source: Gene Ontology annotations
Aspect: biological process
Evidence codes: IMP mutant phenotype; ISO sequence orthology

Genes annotated directly (7):
- Add1 (adducin 1): acts upstream of or within, IMP PMID:18723693
- Ambp (alpha 1 microglobulin/bikunin precursor): involved in, ISO
- Tet2 (tet methylcytosine dioxygenase 2): acts upstream of or within, IMP PMID:21803851
- Hpx (hemopexin): acts upstream of or within, IMP (has input Hba) PMID:10572107
- Epb42 (erythrocyte membrane protein band 4.2): acts upstream of or within, IMP PMID:10359562
- Blvra (biliverdin reductase A): acts upstream of or within, IMP (occurs in erythrocyte) PMID:29195835
- Cat (catalase): acts upstream of or within, IMP PMID:8153151

Further genes annotated to more specific terms (9):
Alas1, Alas2, Epo, Hemgn, Hif1a, Inha, Inhba, Lyn, Snx3

GO term: hemoglobin metabolic process
The chemical reactions and pathways involving hemoglobin, including its uptake and utilization.
Identifier: GO:0020027
Synonyms: haemoglobin metabolic process; haemoglobin metabolism; hemoglobin metabolism
Parent terms: is a protein metabolic process
Child terms with annotated genes: hemoglobin biosynthetic process (9)
